Organism: Homo sapiens
Source: Gene Ontology annotations
Aspect: molecular function
Evidence codes: IBA biological aspect of ancestor; IDA direct assay; IEA electronic annotation

Genes annotated directly (1):
- PLD6: enables, IDA PMID:17028579; IDA PMID:21397848; IBA; IEA

GO term: cardiolipin phospholipase D activity
Catalysis of the reaction: a cardiolipin + H2O = a 1,2-diacyl-sn-glycero-3-phospho-(1'-sn-glycerol) + a 1,2-diacyl-sn-glycero-3-phosphate + H(+).
Identifier: GO:0035755
Parent terms: is a D-type glycerophospholipase activity
